Charcot-Marie-Tooth disease recessive intermediate A
Xenopus laevis, Alliance of Genome Resources disease annotations

A Charcot-Marie-Tooth disease intermediate type that has material basis in homozygous mutation in the GDAP1 gene on chromosome 8q21.

Identifier: DOID:0110201
Synonyms: autosomal recessive intermediate Charcot-Marie-Tooth disease type A; Charcot-Marie-Tooth neuropathy, recessive intermediate A; CMTRIA; RI-CMTA
Parent terms: is a Charcot-Marie-Tooth disease intermediate type; is a autosomal recessive disease
Evidence codes: IEA electronic annotation

Associated genes (1):
- gdap1.L (ganglioside induced differentiation associated protein 1 L homeolog): implicated via orthology, IEA based on GDAP1 (Hsa)
